Disease: Hereditary spherocytosis
Species: Homo sapiens
Database: DisGeNET, curated associations
UMLS: C0037889
Class: Disease or Syndrome

Associated genes (8):
- SPTB (spectrin beta, erythrocytic): score 0.68; CTD, ORPHANET; 3 papers
- SLC4A1 (solute carrier family 4 member 1 (Diego blood group)): score 0.60; CTD, ORPHANET; 2 papers
- ANK1 (ankyrin 1): score 0.40; ORPHANET; 1 papers
- EPB42 (erythrocyte membrane protein band 4.2): score 0.33; ORPHANET; 1 papers
- SPTA1 (spectrin alpha, erythrocytic 1): score 0.32; ORPHANET; 1 papers
- CAD (carbamoyl-phosphate synthetase 2, aspartate transcarbamylase, and dihydroorotase): score 0.30; CTD; 1 papers
- DHODH (dihydroorotate dehydrogenase (quinone)): score 0.30; CTD; 1 papers
- UMPS (uridine monophosphate synthetase): score 0.30; CTD; 1 papers
